Organism: Mus musculus
Source: Mouse Genome Informatics, Mammalian Phenotype annotations of single-gene genotypes

Genes whose perturbation gives this phenotype (14):
- Ednrb (endothelin receptor type B): Ednrb<s-l>/Ednrb<s-l> PMID:5917257
- Gdnf (glial cell line derived neurotrophic factor): Gdnf<tm1Rosl>/Gdnf<+> PMID:12668632
- Gfra1 (glial cell line derived neurotrophic factor family receptor alpha 1): Gfra1<tm1Jmi>/Gfra1<tm1Jmi> PMID:9728913; Gfra1<tm1Bjh>/Gfra1<tm1Bjh> PMID:10682708; Gfra1<tm2.1Jmi>/Gfra1<tm2.1Jmi> PMID:17507417
- Igsf3 (immunoglobulin superfamily, member 3): Igsf3<em1Laap>/Igsf3<em1Laap> PMID:37821496
- Pds5a (PDS5 cohesin associated factor A): Pds5a<Gt(RRM243)Byg>/Pds5a<Gt(RRM243)Byg> PMID:19412548
- Pds5b (PDS5 cohesin associated factor B): Pds5b<tm1Jmi>/Pds5b<tm1Jmi> PMID:17652350
- Phox2b (paired-like homeobox 2b): Phox2b<tm1(Phox2a)Mist>/Phox2b<tm1(Phox2a)Mist> PMID:16319924
- Ret (ret proto-oncogene): Ret<tm1Mat>/Ret<tm1Mat> PMID:15340065; Ret<tm3.1(RET)Jmi>/Ret<+> PMID:15469971; Ret<tm2.1Heno>/Ret<tm2.1Heno> PMID:18414682; 1 more
- Sema3a (sema domain, immunoglobulin domain (Ig), short basic domain, secreted, (semaphorin) 3A): Sema3a<tm1.1Tyag>/Sema3a<tm1.1Tyag> PMID:17362911
- Slc6a4 (solute carrier family 6 (neurotransmitter transporter, serotonin), member 4): Slc6a4<tm1Kpl>/Slc6a4<tm1Kpl> PMID:27111230; Slc6a4<tm2.1Rbl>/Slc6a4<tm2.1Rbl> PMID:27111230
- Sox10 (SRY (sex determining region Y)-box 10): Sox10<tm6(Sox100B)Weg>/Sox10<tm6(Sox100B)Weg> PMID:20144603; Sox10<Dom>/Sox10<+> PMID:20739296
- Spry2 (sprouty RTK signaling antagonist 2): Spry2<tm1Ayos>/Spry2<tm1Ayos> PMID:15937482
- Tlx2 (T cell leukemia, homeobox 2): Tlx2<tm1Htno>/Tlx2<tm1Htno> PMID:9259577
- Zic2 (zinc finger protein of the cerebellum 2): Zic2<m1Nisw>/Zic2<m1Nisw> PMID:23413832

Further genes annotated to more specific terms (17):
Nup35, Kif26a, Artn, Ece1, Ascl1, Kit, Hlx, Lmna, Nrtn, Psap, Ihh, Hecw2, Sall4, Edn3, Erbb3, Cdnf, Shh

Phenotype: abnormal enteric nervous system morphology
any structural anomaly of the part of the autonomic nervous system that innervates the gastrointestinal tract, the pancreas, and the gallbladder and can autonomously sense the tension and the chemical environment in the gut and regulate blood vessel tone, motility, secretions, and fluid transport
Identifier: MP:0001044
Parent terms: is a abnormal autonomic nervous system morphology
Child terms with annotated genes: abnormal enteric ganglia morphology (12); abnormal enteric neuron morphology (22); abnormal submucous nerve plexus morphology (2); abnormal myenteric nerve plexus morphology (3)
